Pathway: hypermethioninemia pathway
Species: Homo sapiens
Database: Rat Genome Database Pathway Ontology annotations
Description: An inborn metabolic disorder resulting from alterations in the methionine cycle/metabolic pathway.
Identifier: PW:0001868
Synonyms: isolated persistent hypermethioninemia pathway; MAT deficiency pathway; MAT I/III deficiency pathway; methionine adenosyltransferase deficiency pathway; methionine adenosyltransferase I/III deficiency pathway
Parent terms: is a inborn error of amino acid metabolism pathway
Evidence codes: EXP inferred from experiment

Genes annotated directly: EXP from SMPDB (19):
- MARS1 (methionyl-tRNA synthetase 1)
- SHMT1 (serine hydroxymethyltransferase 1)
- MSRB3 (methionine sulfoxide reductase B3)
- IL4I1 (interleukin 4 induced 1)
- BHMT (betaine--homocysteine S-methyltransferase)
- CHDH (choline dehydrogenase)
- MTFMT (mitochondrial methionyl-tRNA formyltransferase)
- MTR (5-methyltetrahydrofolate-homocysteine methyltransferase)
- AHCY (adenosylhomocysteinase)
- SRM (spermidine synthase)
- MAT2A (methionine adenosyltransferase 2A)
- MTAP (methylthioadenosine phosphorylase)
- MAT2B (methionine adenosyltransferase 2 non-catalytic beta subunit)
- MSRB2 (methionine sulfoxide reductase B2)
- DNMT1 (DNA methyltransferase 1)
- CTH (cystathionine gamma-lyase)
- CBS (cystathionine beta-synthase)
- AMD1 (adenosylmethionine decarboxylase 1)
- MTHFR (methylenetetrahydrofolate reductase)
